Set: P31FUJ
Species: Homo sapiens
Database: Harmonizome dataset DepMap CRISPR Gene Dependency
Description: Acute Myeloid Leukemia cell line (Cancer Dependency Map)
Link: https://depmap.org/portal/cell_line/ACH-000770
Set type: cell line
Association: gene-cell line associations by sensitivity of cell line to gene knockdown
Measurement: relative cell proliferation

Genes (332):
PTPN6, SPAST, ULK3, HERC1, PIK3R5, ZMYM6, KDELR1, ING4, ROCK2, SMARCAL1, AFF2, CENPB, PPIG, MLLT1, GFI1, EXOC6, TERF2IP, LYL1, FIZ1, MYDGF, STMN1, TPCN1, CLEC4G, PREX1, SPI1,
C1QTNF9, LMO2, ERCC6, GJC3, UFSP2, IPMK, CEBPA, PICALM, GOLGA7, ABCC1, IFNA6, EXO1, STEAP3, ABHD17B, MED13L, VAC14, CPA5, PIK3CG, PROZ, CXCR5, KCTD5, OR2A25, FLI1, BCL2, KRTAP4-4,
FBXO7, TRIM25, RCE1, UBQLN1, ALAS1, EGLN2, UROS, OR2AG2, E2F8, ALG12, WSB1, LILRB2, RAP2A, GNG5, ALG3, MACIR, TMC1, EIF2A, ECPAS, OR7D4, CCL3L3, CCDC106, TPK1, CTBP1, NGLY1,
OR10K2, EXOC3L2, CYP4F11, NLRP7, INAFM1, ZMYM3, NRAS, RAC2, WASHC2C, IFNA21, UBE2T, POLE4, ICMT, TRMT1, SLC9D1, RBM26, NFE2L1, ZNF613, TNFRSF10C, OR2M7, TMEM139, KRTAP10-11, C16orf54, CTAGE1, KRTAP19-3,
ALAD, CLN6, CHST6, PSMD10, VDAC2, FIG4, CITED2, CXCL1, BIN2, ALG9, DDI2, CLEC18B, EMB, GNB2, BTN3A1, ARLN, PIEZO1, BRD9, AKT1, DPM1, PCMTD1, KRTAP9-8, SLC66A3, CMPK2, TTLL11,
MYB, OR2T8, TMEM64, ADGRB2, STK17A, C20orf96, SLC52A2, TPPP, PF4, ERCC8, HMBS, PSPH, CPNE7, DNAJC3, TRIT1, KRTAP4-8, CCND2, GTF2I, SP1, RAP1GDS1, TTC5, RAF1, CRYGC, ZNF222, ODR4,
MAD1L1, AK2, LCN10, NYNRIN, TMUB1, SH2D5, ETAA1, MNMIP1, TP53BP1, GALP, AFTPH, CPOX, CMAS, BRPF1, MED23, VCPIP1, MEIS1, DDX19A, MAP2K2, GAMT, LDB1, ACTR5, USP12, KNSTRN, ANGPTL4,
VPS8, FLYWCH2, OR10H1, EIF4EBP2, PIMREG, TICAM2, CBFB, UGT2A3, MICOS13, SLC20A1, RARA, IFRD1, FAAP24, MSS51, FANCI, SOBP, OR2T29, SYT5, FCHO1, HCRTR1, ZFP36L2, PUS3, SPATA31F1, PLAC8, GCLC,
NXPH4, RAD50, MED16, SPDYE4, ARL8B, COX16, STOX1, PSME2, ZBTB12, ATP1B3, IRF8, TFF1, DNAJB11, MAPKAP1, RCOR1, UBE3C, MMP19, VMA21, CYS1, DOT1L, IRF2BP2, CYP2A13, LCE3D, OR52E2, ZEB2,
PPCS, POLE3, SIGIRR, SMARCD1, PRAMEF20, CPB2, CSRNP1, SLC7A1, FH, ITPK1, ATP6V1C2, RNF186, CCND3, ZNF551, PSMD9, OR10H5, SUV39H1, WFDC10B, UBXN1, EPHA2, ERCC4, OR10A4, TICAM1, RFPL2, FANCA,
GSE1, SPACA7, TDG, PPP3R1, IL17C, DLG3, PRKAR1A, KAT6A, FAM86B2, PRB2, KIF24, ANKRD17, RASGRP4, DPM3, IL12A, BCL2L11, XCL1, ANTXRL, ZNF98, KRT33A, MAFG, ORC2, DRICH1, CNTNAP3, ZNF467,
PDE8B, B3GALNT1, SPTLC2, FAHD2B, MTR, KDM1A, UROC1, LRRC59, TMEM131, KRTAP10-1, PUS7, CPA1, OR2T35, CYP4F12, ZNF417, RDH13, SDHAF2, KAT7, CHCHD3, GET4, CASTOR2, MTA2, PRPH, ELOVL1, CRAMP1,
FCAMR, DDX1, LCE1B, KRTAP10-9, LSMEM1, MED15, CDK5RAP3, PRAMEF1, HCCS, ZNF219, ZDHHC19, GJD3, OR56A3, SLC7A5, CEP55, SLC25A19, RC3H1, DCPS, RPS6KB1, DHODH, UFC1, FANCL, YIPF5, SPATA31A7, IFNA17,
WDR4, PSKH2, OBI1, SNCB, PM20D1, RIMBP3, STN1
